Organism: Homo sapiens
Source: Gene Ontology annotations
Aspect: biological process
Evidence codes: IBA biological aspect of ancestor; IDA direct assay; IEA electronic annotation; IMP mutant phenotype; ISS sequence or structural similarity

Genes annotated directly (6):
- CENPV (centromere protein V): involved in, IMP PMID:18772885; IBA
- G2E3 (G2/M-phase specific E3 ubiquitin protein ligase): involved in, IDA PMID:41094145
- HELLS (helicase, lymphoid specific): involved in, ISS; IBA; IEA
- SIRT6 (sirtuin 6): involved in, IDA PMID:27043296
- SUV39H1 (SUV39H1 histone lysine methyltransferase): involved in, IDA PMID:41094145; IEA
- SUV39H2 (SUV39H2 histone lysine methyltransferase): involved in, IDA PMID:41094145; IEA

GO term: pericentric heterochromatin formation
The compaction of chromatin located adjacent to the CENP-A rich centromere 'central core' and characterized by methylation of histone H3K9, into heterochromatin, resulting in the repression of transcription at pericentric DNA.
Identifier: GO:0031508
Synonyms: centromere chromatin silencing; centromeric heterochromatin biosynthesis; centromeric heterochromatin formation; centromeric silencing; chromatin silencing at centromere; heterochromatic silencing at centromere
Parent terms: is a constitutive heterochromatin formation
